Organism: Rattus norvegicus
Source: miEAA, GO Annotations indirect mature

microRNAs (9):
- rno-miR-21-5p
- rno-miR-222-3p
- rno-miR-1-3p
- rno-miR-34a-5p
- rno-let-7i-5p
- rno-miR-221-3p
- rno-miR-24-3p
- rno-miR-15b-5p
- rno-miR-16-5p

microRNA set: T cell apoptotic process (GO:0070231)
